march1
Homo sapiens, Harmonizome dataset GeneRIF Biological Term Annotations

membrane-associated ring finger (C3HC4) 1, E3 ubiquitin protein ligase. MARCH1 is a member of the MARCH family of membrane-bound E3 ubiquitin ligases (EC 6.3.2.19). MARCH proteins add ubiquitin (see MIM 191339) to target lysines in substrate proteins, thereby signaling their vesicular transport between membrane compartments. MARCH1 downregulates the surface expression of major histocompatibility complex (MHC) class II molecules (see MIM 142880) and other glycoproteins by directing them to the late endosomal/lysosomal compartment (Bartee et al., 2004 [PubMed 14722266]; Thibodeau et al., 2008 [PubMed 18389477]; De Gassart et al., 2008 [PubMed 18305173]).[supplied by OMIM, Mar 2010] (NCBI Entrez Gene Database, 55016)

Set type: biological term
Association: gene-biological term associations from literature-supported statements describing functions of genes
Measurement: association by literature curation

Genes (2):
- IL10 (interleukin 10)
- MARCHF1 (membrane associated ring-CH-type finger 1)
